Gene set: positive regulation of catabolic process (GO:0009896)
Species: Caenorhabditis elegans
Database: WormEnrichr library GO Biological Process AutoRIF
Set type: genes linked to the term through PubMed papers that mention both

Genes (47):
- apr-1 (Adenomatous polyposis coli protein;Adenomatous polyposis coli protein-related protein 1)
- arf-6 (ADP-ribosylation factor 6)
- blmp-1 (B lymphocyte-induced maturation protein 1 homolog)
- C54G4.4 (Sushi, von Willebrand factor type A, EGF and pentraxin domain-containing protein 1)
- clec-151 (C-type lectin domain-containing protein)
- clec-29 (C-type lectin domain-containing protein)
- clec-34 (C-type lectin domain-containing protein)
- clec-60 (VWFA domain-containing protein)
- cpr-1 (Gut-specific cysteine proteinase)
- daf-12 (Nuclear hormone receptor HR3;Nuclear hormone receptor family member daf-12)
- daf-15 (Raptor N-terminal CASPase-like domain-containing protein)
- daf-16 (Forkhead box protein O)
- daf-4 (Cell surface receptor daf-4;Serine/threonine-protein kinase receptor;receptor protein serine/threonine kinase)
- daf-9 (3-ketosteroid oxygenase;Cytochrome P450)
- dbl-1 (Protein dbl-1)
- dre-1 (F-box domain-containing protein;F-box protein dre-1)
- dsh-2 (DiSHevelled related)
- elt-2 (Transcription factor elt-2)
- fbf-2 (Fem-3 mRNA-binding factor 2)
- fpn-1.1 (Solute carrier family 40 member)
- hsp-4 (Endoplasmic reticulum chaperone BiP homolog;Heat shock 70 kDa protein D)
- hsp-6 (Heat shock protein hsp-6)
- let-23 (Receptor tyrosine-protein kinase let-23;receptor protein-tyrosine kinase)
- lin-3 (EGF-like domain-containing protein;Protein lin-3)
- mig-5 (Segment polarity protein dishevelled homolog mig-5)
- mlt-10 (Molting protein mlt-10)
- mrp-1 (ABC-type glutathione-S-conjugate transporter)
- nrde-1 (Dynein regulatory complex subunit 7;SWIM-type domain-containing protein)
- nrde-2 (Nuclear exosome regulator NRDE2)
- nrde-3 (Nuclear RNAi defective-3 protein)
- nrde-4 (ANK_REP_REGION domain-containing protein)
- pmk-1 (Mitogen-activated protein kinase pmk-1)
- sek-1 (Dual specificity mitogen-activated protein kinase kinase sek-1)
- skn-1 (BZIP domain-containing protein;Protein skinhead-1)
- sma-6 (Serine/threonine-protein kinase receptor sma-6)
- swsn-4 (SWI/SNF chromatin remodeling complex core catalytic subunit swsn-4)
- sys-1 (Beta-catenin homolog sys-1)
- tax-6 (Serine/threonine-protein phosphatase 2B catalytic subunit)
- unc-2 (Voltage-dependent calcium channel type A subunit alpha-1)
- unc-29 (Acetylcholine receptor subunit beta-type unc-29)
- unc-38 (Acetylcholine receptor subunit alpha-type unc-38)
- unc-55 (Nuclear hormone receptor unc-55)
- unc-63 (Acetylcholine receptor subunit alpha-type unc-63)
- unc-8 (Degenerin unc-8)
- wee-1.3 (Membrane-associated tyrosine- and threonine-specific cdc2-inhibitory kinase wee-1.3)
- wrm-1 (Armadillo repeat-containing protein wrm-1)
- zyg-1 (putative serine/threonine-protein kinase zyg-1)
